# vitamin E metabolic process

Organism: Canis lupus familiaris
Source: Gene Ontology annotations
Aspect: biological process
Evidence codes: IBA biological aspect of ancestor; IEA electronic annotation

The chemical reactions and pathways involving vitamin E, tocopherol, which includes a series of eight structurally similar compounds. Alpha-tocopherol is the most active form in humans and is a powerful biological antioxidant.

Genes annotated directly (2):
- NQO1 (NAD(P)H quinone dehydrogenase 1): involved in, IEA
- TTPA (alpha tocopherol transfer protein): involved in, IBA; IEA

Identifier: GO:0042360
Synonyms: tocopherol metabolic process; tocopherol metabolism; vitamin E metabolism
Parent terms: is a metabolic process
